Organism: Homo sapiens
Source: TFLink, small-scale evidence

Targets (2):
- G6PC1 (glucose-6-phosphatase catalytic subunit 1): inferred by curator [IntAct_via_DoRothEA]; PMID 24234451, 21376232
- PCK1 (phosphoenolpyruvate carboxykinase 1): inferred by curator [IntAct_via_DoRothEA]; PMID 24234451, 21376232

Transcription factor: ZNF746 (zinc finger protein 746)
